Organism: Mus musculus (genes given as human orthologs)
Source: Harmonizome dataset MGI Mouse Phenotype Associations 2023
Set type: phenotype
Association: gene-phenotype associations from phenotyping studies of knockout mice
Measurement: association by various assays depending on phenotype

Genes (59):
- ADORA2B (adenosine A2b receptor)
- ALKBH7 (alkB homolog 7, RNA demethylase)
- ANK1 (ankyrin 1)
- ANXA1 (annexin A1)
- AQP4 (aquaporin 4)
- ATP6AP2 (ATPase H+ transporting accessory protein 2)
- BCL2A1 (BCL2 related protein A1)
- BID (BH3 interacting domain death agonist)
- CAMK2D (calcium/calmodulin dependent protein kinase II delta)
- CCM2L (CCM2 like scaffold protein)
- CD300A (CD300a molecule)
- CLIC4 (CLIC family member 4)
- CXCR2 (C-X-C motif chemokine receptor 2)
- DHX58 (DExH-box helicase 58)
- EEF2 (eukaryotic translation elongation factor 2)
- EEIG1 (estrogen-induced osteoclastogenesis regulator 1)
- F2R (coagulation factor II thrombin receptor)
- F3 (coagulation factor III, tissue factor)
- FCER1G (Fc epsilon receptor Ig)
- FITM1 (fat storage inducing transmembrane protein 1)
- FITM2 (fat storage inducing transmembrane protein 2)
- GAS6 (growth arrest specific 6)
- HABP2 (hyaluronan binding protein 2)
- HSPA12A (heat shock protein family A (Hsp70) member 12A)
- IL1B (interleukin 1 beta)
- INSR (insulin receptor)
- IRAK2 (interleukin 1 receptor associated kinase 2)
- KLHDC10 (kelch domain containing 10)
- LTA (lymphotoxin alpha)
- MAP1LC3B2 (microtubule associated protein 1 light chain 3 beta 2)
- MAPK9 (mitogen-activated protein kinase 9)
- MBL1P (mannose binding lectin 1, pseudogene)
- MMP7 (matrix metallopeptidase 7)
- NOS1 (nitric oxide synthase 1)
- NOS3 (nitric oxide synthase 3)
- NOX4 (NADPH oxidase 4)
- NR1D1 (nuclear receptor subfamily 1 group D member 1)
- PDCD1 (programmed cell death 1)
- PDE4B (phosphodiesterase 4B)
- PELI2 (pellino E3 ubiquitin protein ligase family member 2)
- PLD1 (phospholipase D1)
- PLG (plasminogen)
- RB1 (RB transcriptional corepressor 1)
- RETNLB (resistin like beta)
- RIPK3 (receptor interacting serine/threonine kinase 3)
- S1PR3 (sphingosine-1-phosphate receptor 3)
- SCUBE1 (signal peptide, CUB domain and EGF like domain containing 1)
- SGK1 (serum/glucocorticoid regulated kinase 1)
- SH3YL1 (SH3 and SYLF domain containing 1)
- SPHK1 (sphingosine kinase 1)
- TGM2 (transglutaminase 2)
- TLR4 (toll like receptor 4)
- TMEM126B (transmembrane protein 126B)
- TNF (tumor necrosis factor)
- TNFRSF1A (TNF receptor superfamily member 1A)
- TP53 (tumor protein p53)
- TPSG1 (tryptase gamma 1)
- TRIM27 (tripartite motif containing 27)
- TRIM8 (tripartite motif containing 8)

Set: decreased susceptibility to induced morbidity/mortality
increase in the amount of an external agent required to cause death or diseased state (Medical Subject Headings)
